muscular dystrophy-dystroglycanopathy type B15
Rattus norvegicus, Alliance of Genome Resources disease annotations

A muscular dystrophy-dystroglycanopathy type B that has material basis in homozygous or compound heterozygous mutation in the DPM3 gene on chromosome 1q22.

Identifier: DOID:0112376
Synonyms: congenital muscular dystrophy, DPM3-related; MDDGB15; muscular dystrophy-dystroglycanopathy (congenital with impaired intellectual development), type B, 15
Parent terms: is a autosomal recessive disease; is a muscular dystrophy-dystroglycanopathy type B
Evidence codes: IEA electronic annotation

Associated genes (1):
- Dpm3 (dolichyl-phosphate mannosyltransferase subunit 3, regulatory): implicated via orthology, IEA based on DPM3 (Hsa)
